neutrophil-mediated killing of gram-positive bacterium
Rattus norvegicus, Gene Ontology annotations

The directed killing of a gram-positive bacterium by a neutrophil.

Identifier: GO:0070946
Synonyms: neutrophil mediated killing of gram-positive bacterium
Parent terms: is a neutrophil-mediated killing of bacterium; part of defense response to Gram-positive bacterium
Aspect: biological process
Evidence codes: ISO sequence orthology

Genes annotated directly (3):
- Ctsg (cathepsin G): acts upstream of or within, ISO
- Ncf1 (neutrophil cytosolic factor 1): acts upstream of or within, ISO
- Nlrp6 (NLR family, pyrin domain containing 6): acts upstream of or within, ISO
